congenital myasthenic syndrome 19
Homo sapiens, GenCC gene-disease validity submissions

Identifier: MONDO:0014745

Genes (1):
- COL13A1 (collagen type XIII alpha 1 chain): strong (autosomal recessive, Genomics England PanelApp); strong (autosomal recessive, Labcorp Genetics (formerly Invitae)) PMID:11583983 PMID:20844119; strong (autosomal recessive, G2P) PMID:26626625
